Organism: Canis lupus familiaris
Source: Gene Ontology annotations
Aspect: molecular function
Evidence codes: IBA biological aspect of ancestor; IEA electronic annotation

Genes annotated directly (1):
- DNMT3B (DNA methyltransferase 3 beta): enables, IBA; IEA

GO term: DNA (cytosine-5-)-methyltransferase activity, acting on CpG substrates
Catalysis of the reaction: S-adenosyl-L-methionine + CpG (in DNA) = S-adenosyl-L-homocysteine + 5-MeCpG (in DNA).
Identifier: GO:0051718
Parent terms: is a DNA (cytosine-5-)-methyltransferase activity
